tetrahydrobiopterin
Homo sapiens, DSigDB

Evidence: Therapeutic Target Database

Inhibitor (4):
- GCH1 (GTP cyclohydrolase 1)
- NOS3 (nitric oxide synthase 3)
- NOS1 (nitric oxide synthase 1)
- NOS2 (nitric oxide synthase 2)

Drug s (1):
TH

Cofactor (1):
TH
